phosphatidate phosphatase activity
Candida albicans SC5314, Gene Ontology annotations

Catalysis of the reaction: a 1,2-diacylglycerol 3-phosphate + H2O = a 1,2-diacyl-sn-glycerol + phosphate.

Identifier: GO:0008195
Synonyms: phosphatidate phosphohydrolase activity
Parent terms: is a lipid phosphatase activity
Aspect: molecular function
Evidence codes: IBA biological aspect of ancestor

Genes annotated directly: enables, IBA (6):
- CAALFM_C600230WA (uncharacterized protein)
- DPP1 (Dpp1p)
- DPP2 (phosphatidate phosphatase)
- DPP3 (bifunctional diacylglycerol diphosphate phosphatase/phosphatidate phosphatase)
- CAALFM_C301510WA (phosphatidate phosphatase)
- SMP2 (phosphatidate phosphatase)
